Organism: Homo sapiens
Source: miEAA, NPInter mature

microRNAs (36):
hsa-miR-1197, hsa-miR-1224-3p, hsa-miR-129-2-3p, hsa-miR-132-3p, hsa-miR-147b-3p, hsa-miR-151a-3p, hsa-miR-155-3p, hsa-miR-15a-3p, hsa-miR-181c-3p, hsa-miR-183-3p, hsa-miR-1909-3p, hsa-miR-197-3p, hsa-miR-1972, hsa-miR-2052, hsa-miR-2114-3p, hsa-miR-212-3p, hsa-miR-299-3p, hsa-miR-29a-3p, hsa-miR-29b-2-5p, hsa-miR-29c-3p, hsa-miR-300, hsa-miR-3115, hsa-miR-3131, hsa-miR-3169, hsa-miR-340-3p,
hsa-miR-379-3p, hsa-miR-381-3p, hsa-miR-411-3p, hsa-miR-421, hsa-miR-449b-3p, hsa-miR-588, hsa-miR-593-3p, hsa-miR-611, hsa-miR-622, hsa-miR-675-3p, hsa-miR-767-3p

microRNA set: GTDC1
